# PD232626

Organism: Homo sapiens
Source: Probes & Drugs

Targets (7):
- ALPG (alkaline phosphatase, germ cell): biochemical pActivity 4.6
- IAP: biochemical pActivity 5.11
- ALPL (alkaline phosphatase, biomineralization associated): biochemical pActivity 4.63
- MEN1 (menin 1): biochemical pActivity 4.85
- SKA: biochemical pActivity 5.28
- KMT2A (lysine methyltransferase 2A): biochemical pActivity 4.85
- FFP: biochemical pActivity 4.3
